# Validated transcriptional targets of TAp63 isoforms

Organism: Rattus norvegicus
Source: NCI-Nature Pathway Interaction Database, Enrichment Map gene sets
Note: members projected from human orthologs

Genes (46):
- Hbp1 (HMG-box transcription factor 1)
- Ada (adenosine deaminase)
- Dhrs3 (dehydrogenase/reductase 3)
- Pml (PML nuclear body scaffold)
- Jag1 (jagged canonical Notch ligand 1)
- Dicer1 (dicer 1 ribonuclease III)
- Nqo1 (NAD(P)H quinone dehydrogenase 1)
- Sp1 (Sp1 transcription factor)
- Traf4 (Tnf receptor associated factor 4)
- Clca2 (chloride channel accessory 2)
- Smarcd3 (SWI/SNF related BAF chromatin remodeling complex subunit D3)
- Wwp1 (WW domain containing E3 ubiquitin protein ligase 1)
- Bax (BCL2 associated X, apoptosis regulator)
- Itch (itchy E3 ubiquitin protein ligase)
- Igfbp3 (insulin-like growth factor binding protein 3)
- Fdxr (ferredoxin reductase)
- Plk1 (polo-like kinase 1)
- Aen (apoptosis enhancing nuclease)
- Ogg1 (8-oxoguanine DNA glycosylase)
- Perp (p53 apoptosis effector related to PMP22)
- Ikbkb (inhibitor of nuclear factor kappa B kinase subunit beta)
- Tfap2c (transcription factor AP-2 gamma)
- Tp63 (tumor protein p63)
- Gdf15 (growth differentiation factor 15)
- Chuk (component of inhibitor of nuclear factor kappa B kinase complex)
- Spata18 (spermatogenesis associated 18)
- Cables1 (Cdk5 and Abl enzyme substrate 1)
- Evpl (envoplakin)
- Abl1 (ABL proto-oncogene 1, non-receptor tyrosine kinase)
- Prkcd (protein kinase C, delta)
- Egr2 (early growth response 2)
- Itgb4 (integrin subunit beta 4)
- Gadd45a (growth arrest and DNA-damage-inducible, alpha)
- Itga3 (integrin subunit alpha 3)
- Serpinb5 (serpin family B member 5)
- Fas (Fas cell surface death receptor)
- Cdkn1a (cyclin-dependent kinase inhibitor 1A)
- Vdr (vitamin D receptor)
- Btrc (beta-transducin repeat containing E3 ubiquitin protein ligase)
- Mdm2 (MDM2 proto-oncogene)
- Cdkn2a (cyclin-dependent kinase inhibitor 2A)
- Ssrp1 (structure specific recognition protein 1)
- Mfge8 (milk fat globule EGF and factor V/VIII domain containing)
- Noc2l (NOC2-like nucleolar associated transcriptional repressor)
- Shh (sonic hedgehog signaling molecule)
- Flot2 (flotillin 2)
